Gene set: cholesterol catabolic process
Species: Homo sapiens
Database: Harmonizome dataset GO Biological Process Annotations 2023
Description: The chemical reactions and pathways resulting in the breakdown of cholesterol, cholest-5-en-3 beta-ol, the principal sterol of vertebrates and the precursor of many steroids, including bile acids and steroid hormones. (Gene Ontology, GO_0006707)
Link: http://amigo.geneontology.org/amigo/term/GO_0006707
Set type: biological process
Association: gene-biological process associations from curated gene annotations
Measurement: association by literature curation

Genes (7):
- SCARF1 (scavenger receptor class F member 1)
- CYP46A1 (cytochrome P450 family 46 subfamily A member 1)
- SNX17 (sorting nexin 17)
- CYP7A1 (cytochrome P450 family 7 subfamily A member 1)
- APOE (apolipoprotein E)
- AKR1D1 (aldo-keto reductase family 1 member D1)
- CYP27A1 (cytochrome P450 family 27 subfamily A member 1)
